Gene set: 19204204-SupplementaryTable2
Species: Homo sapiens
Database: Harmonizome dataset GeneSigDB Published Gene Signatures
Study: PMID:19204204
Link: http://genesigdb.org/genesigdb/signaturedetail.jsp?signatureId=19204204-SupplementaryTable2
Set type: PubMedID
Association: gene-PubMedID associations by PubMedID of publication reporting gene signature
Measurement: association by data aggregation

Genes (382):
ABLIM1 ACADM ACADSB ACBD4 ACOX2 ACSL1 ADAM15 ADGRL2 ADH1B AFDN AFF3 AGL AKR1C2 AKR7A2 ALCAM ALDH1A1 ALDH1A2 ALDH3A2 ANG ANKRD27 ANKRD50 ANP32E ANXA1 ANXA9 AOC3
APOD AQP1 AQP3 AQP7 ARMC1 ARNT2 ARPC5 ASPN ATP6V0B ATP7B ATP8A1 BCAM BCL2 BMERB1 BMI1 BMP4 BMP7 BSPRY BST2 BTG2 BTN3A3 C14orf132 C4B CA2 CALM1
CAMK2N1 CAPN3 CAPN6 CAV1 CAV2 CCL14 CCL18 CCND1 CD36 CD79A CDC42BPA CDC42EP4 CDH1 CDH3 CDKN1C CDO1 CEACAM5 CELSR2 CFB CHGB CHI3L2 CIB2 CIDEC CKMT1B CLDN7
CLNS1A CNN1 CNTNAP1 COL11A1 COL17A1 COLEC12 COX6C CP CRABP1 CRABP2 CRAT CRYAB CTSK CX3CL1 CXCL1 CYB5A CYP2A7 CYRIB DEGS1 DGAT2 DIDO1 DIO1 DMD DPT DPYSL2
DSG2 DST DUSP14 DUSP4 DUSP6 DYNLL2 E2F5 EBNA1BP2 ECHDC1 ECHDC2 EDNRB EGFR EGLN3 ENC1 EPAS1 EPHX2 EPYC ERBB2 ESR1 ETFA ETFB F2RL1 FAAH FABP3 FABP4
FABP7 FADD FADS2 FAH FAM222B FASN FAXDC2 FCGBP FGFR1 FGFR2 FGG FHL1 FLOT2 FMO5 FMOD FN1 FOLR1 FOSB FOXA1 FZD6 FZD8 GAD1 GALNT3 GATA3 GCAT
GDAP2 GFRA1 GFUS GGH GJB1 GNAS GOT2 GPD1 GPR160 GPX3 GRB7 GSE1 GSN GSTA4 GSTM1 GSTM2 GSTM4 GSTT1 GTF2H2 H19 H2BC21 HMGB3 HOXB6 HPN HSPB8
ID4 IFI27 IFI6 IFIT1 IFITM1 IGF2 IGFBP2 IGFBP5 IGFBP6 IGLL1 INHBA INPP4B IRS1 ISG15 ITGA2 ITGA7 ITGB4 ITM2A JCHAIN JPT2 JUP KCNK1 KDELR3 KIF23 KLF4
KPNA6 KRT13 KRT17 KRT18P17 KRT5 KRT6A KRT7 KRT8 KRT8P12 KYNU LAD1 LAMA3 LAMA5 LAPTM4B LAPTM5 LBP LEPROTL1 LIFR LPL LRIG1 LSM1 LTF LYPLA1 LZTS1 MAF
MAN2C1 MAOA MAOB MAP1B MAPK8IP2 MAST4 MBNL2 MEOX1 MFAP3L MFAP4 MGLL MGST1 MMP14 MMP15 MN1 MPHOSPH6 MRAS MRPS18B MT1X MTARC1 MTSS1 MUC1 MUC15 MX1 MYBL2
MYC MYCL MYO18A MYO6 NAPRT NAT1 NEBL NEDD4L NFIA NFIX NLRP2 NPNT NQO1 NRG1 OCLN OLFM1 OXCT1 PBX1 PCDHA6 PDE4B PDK4 PFKFB3 PIK3R1 PIK3R3 PKIB
PLAAT4 PLAT PLK2 PLPP3 PLPP5 PNKD PON3 PPARG PPFIA1 PPIF PRAME PRDX1 PRKAB2 PRKACB PRLR PRSS23 PTN PTPRF PTPRK PTPRM PVALB PYGM RAB31 RAB6A RALGPS2
RAP1GAP RBM38 RBP4 REEP5 REPS2 RNF141 RPS23 RSF1 S100A1 S100A8 S100P SCD SCUBE2 SDC2 SELENBP1 SEMA3C SERPINA3 SHC2 SIAH2 SLC39A6 SLC40A1 SLC5A6 SLC9A7 SLFN5 SLPI
SMARCE1 SMOC2 SNED1 SOX9 SP110 SPINT2 SPTSSA SQLE STARD3 STAT1 STAT4 STC1 SYT17 TAP1 TCEA3 TFAP2B TFAP2C TFF1 TFF3 TFRC TGFB2 TGFBR2 THRB TIMP3 TM4SF1
TMEM65 TMSB10 TMT1A TNC TNNI2 TNS1 TOB1 TPD52 TPM1 TRAF4 TRIM29 TRPS1 TRPV6 TSC22D1 TSHZ2 TSPAN7 TUSC3 TXNIP USP32 VAV3 VWF WASF3 WFDC2 WNT5A WWP2
XBP1 XPO4 YWHAZ ZEB2 ZHX1 ZNF217 ZNFX1
